Structure: hippocampal commissure
Species: Mus musculus
Database: Alliance of Genome Resources curated wild-type expression
Identifier: EMAPA:35404
Parent terms: is a brain commissure; part of cerebral hemisphere white matter
Aspect: anatomical structure

Genes expressed here (15):
- Chl1 (cell adhesion molecule L1-like): (TS26, immunohistochemistry) PMID:29099309; (TS27, immunohistochemistry) PMID:29099309
- Cntn2 (contactin 2): (TS27, immunohistochemistry) PMID:8947026; (TS27, immunohistochemistry) PMID:11756507; 3 more
- Cntn5 (contactin 5): (TS28, immunohistochemistry) PMID:28346043
- Cyp17a1 (cytochrome P450, family 17, subfamily a, polypeptide 1): (TS28, immunohistochemistry) PMID:7588260; (TS27, immunohistochemistry) PMID:7588260
- Dcc (DCC netrin 1 receptor): (TS27, immunohistochemistry) PMID:11044395; (TS26, immunohistochemistry) PMID:11044395
- Epha7 (Eph receptor A7): (TS27, immunohistochemistry) PMID:10640695
- Eva1c (eva-1 homolog C): (TS27, immunohistochemistry) PMID:24040182
- Gap43 (growth associated protein 43): (TS24, immunohistochemistry) PMID:28558801; (TS25, immunohistochemistry) PMID:22349628; 2 more
- L1cam (L1 cell adhesion molecule): (TS27, immunohistochemistry) PMID:11044395; (TS26, immunohistochemistry) PMID:21368052; 1 more
- Nefm (neurofilament, medium polypeptide): (TS27, immunohistochemistry) PMID:17524391; (TS28, immunohistochemistry) PMID:10707970; 1 more
- Neo1 (neogenin): (TS28, immunohistochemistry) PMID:23457482
- Nrp1 (neuropilin 1): (TS24, immunohistochemistry) PMID:26534986
- Rgma (repulsive guidance molecule family member A): (TS28, immunohistochemistry) PMID:23457482
- Rtl1 (retrotransposon Gaglike 1): (TS27, immunohistochemistry) PMID:33484574
- Snca (synuclein, alpha): (TS28, immunohistochemistry) PMID:19885730; (TS27, immunohistochemistry) PMID:19885730; 2 more
